Transcription factor: ETV5 (ETS variant transcription factor 5)
Species: Homo sapiens
Database: ChEA3 tissue library, upper GI
Content: genes co-expressed with the factor in samples of this tissue

Co-expressed genes (300):
HGD, RP11-456P18.2, PNMT, RPL13AP2, TOE1, RP3-337H4.6, KIF25, SIK3, RPS15AP40, DNAJC11, CTD-2182N23.1, C8orf82, SPDEF, C16orf89, IHH, NR0B2, RARS1P1, SPCS2P1, CREB3L2, MYH4, RPL36AP10, ABCA11P, ALDH1A1, CNTNAP3P1, RASGEF1A,
CSPG5, SH2B2, NFATC2, TBX19, RPS7P6, ARHGAP8, FOLR1, H2AC19, SDAD1, FOXO1, CXorf49, CXorf49B, HNF1A, SAMD10, ANXA10, RP11-14C10.2, FDX2, CH507-42P11.1, H2BC4, RP11-481H12.1, CH17-472G23.4, AC005517.3, DNAJC2, DUSP9, SERPINA4,
SMIM24, ZNF662, PPIAP28, CDC50A, UNC5CL, AKAP11, LGALSL, RP11-266L9.4, VSIG2, AGPAT5, NT5E, SELENOI, GALNT6, AP1G2, GOLGA2P9, ANKRD24, BX842568.4, NPM1P24, MYH16, TOMM70, PRDM16, SSX2IP, RP11-267J23.4, RGS17P1, PTPRN2,
BAHCC1, TMSB10P1, RP11-824M15.3, GLCE, AQP6, RP11-618P17.4, FBRSL1, BCLAF1P2, STT3A, AC009237.11, H2AZP4, MTND4P16, CYSTM1, BRAF, OGT, RPL5P35, REV3L, SLC39A11, MORC1, HMOX1, MECOM, AFM, TUBB3P1, PPIAP23, SPATA32,
RP11-762I7.5, BFSP1, SNRPCP11, HSF4, SLC22A8, CTD-2108O9.4, SNRPCP10, KB-1907C4.2, RPL12P20, CNOT3, BCAR1, GRSF1, KLC3, RP11-73B8.1, PTP4A1, ZNF735, THOC2, MIR1915HG, RP11-677N16.1, RP1-308E4.1, EDEM3, THPO, ZNF799, KRT40, RP11-108A14.2,
SLC10A1, FUT9, CTD-2248H3.1, KDM1B, RP1-140J1.4, ZNF12, PNLIPRP2, PELI2, TNFSF15, POU2AF3, ENTPD6, IL12RB2, BLOC1S4, SH3BP5L, CARNS1, SLC68A2P, AF186192.5, TXNIP, TM4SF5, GRK5, RP11-91P24.1, GARIN5A, DPH1, CLU, FOXA2,
PPIAP15, GCNT1, ESM1, FRMD5, ZNF418, OTUD4P1, DDAH1, RP11-673D15.8, RPS12P24, RP11-108B14.4, FTH1P12, DHX58, TMEM214, RIGI, TP53INP1, SETP6, ARL5B, METTL3, RPL23AP75, IGSF22, CCSER1, RP11-401N16.2, SPTBN1, RASSF8, GAGE12E,
TJP2, TAAR3P, GDF15, CLDN18, SPINK1, TRAM1, HABP2, SLC35B2, RPL23AP38, TIMM8A, ITGB2, CTD-2179L22.1, GSTA2, MTND2P29, SLC12A2, TFF1, LGR5, UBE2FP3, PKHD1, SEL1L3, ZP1, MGA, PPIAL4D, CMC4, TMEM123,
USP36, ADH1C, SLC39A7, RP11-309L24.6, GATA4, UBE2K, AC007229.3, GATA6, TRIM27, ADIPOR2, PPFIA4, ETNK1, CTB-78O21.1, GSTA1, PDIA6, IFNGR1, FLAD1, TRIM64B, GOLPH3, CPD, TEK, ZBTB9, COPG1, RIPK3, ARHGEF12,
DRD4, FAR1, CTSE, ZKSCAN2, SDHAF2, PDE6G, RP11-651P23.2, KCTD14, CDCA7L, HPN, CDC42, PRKAB2, SETDB2, FMOD, ACTR1A, RASIP1, SSH3, OFD1P2Y, NHEJ1, GS1-124K5.12, SPOUT1, RP11-350O14.18, DHRS11, GPR160, OSBP,
CDV3, AC009313.2, TOP3B, NPM1P2, ACKR4, RBM8B, LRRC37A2, RPS12P5, POGLUT1, POLR2J2, RP5-862P8.2, RPSAP72, RP11-157K17.5, RP11-744O11.2, CSTPP1, PAPSS1, B4GALNT2, GRP, SLC25A11, PTMAP3, MAGI1, GASK1A, ZNF736P6Y, RPL15P18, KATNBL1P2,
HORMAD2, ERGIC3, KMT2C, RP11-505K1.1, IL27RA, RP11-267M23.7, GBA2, PYY, RP3-469D22.1, SLC38A8, AC104651.3, UCMA, ADPRM, MCRIP2, RP11-466H18.1, DDX60L, PLS1, RP11-2L13.1, AL672296.1, HID1, CIAO1, CTTN, RP11-434I12.5, SST, LIMS4
